Organism: Caenorhabditis elegans
Source: WormEnrichr library Coexpression Predicted GO Molecular Function 2018
Set type: genes predicted for the term from their co-expression with genes already linked to it

Genes (28):
- aap-1 (SH2 domain-containing protein)
- ani-1 (Anillin-like protein 1)
- athp-2 (Bromodomain adjacent to zinc finger domain protein 1A)
- ced-9 (Apoptosis regulator ced-9)
- cyk-4 (Rac GTPase-activating protein 1)
- drsh-1 (Ribonuclease 3)
- dscc-1 (Sister chromatid cohesion protein DCC1)
- ergo-1 (Piwi domain-containing protein;Piwi-like protein ergo-1)
- eri-1 (3'-5' exonuclease eri-1)
- fcd-2 (FANCD2)
- gcn-2 (Eukaryotic translation initiation factor 2-alpha kinase gcn-2)
- icp-1 (Inner centromere protein ARK-binding domain-containing protein)
- jmjd-2 (Lysine-specific demethylase 4)
- lag-1 (Suppressor of hairless protein homolog)
- lex-1 (Tat-binding homolog 7)
- mcm-10 (Protein MCM10 homolog)
- mes-4 (Histone-lysine N-methyltransferase mes-4)
- nmy-2 (Myosin-11)
- npp-10 (Nuclear pore complex protein Nup98)
- pig-1 (Maternal embryonic leucine zipper kinase)
- plk-1 (Serine/threonine-protein kinase plk-1)
- pole-1 (DNA polymerase epsilon catalytic subunit)
- scc-1 (Sister chromatid cohesion protein 1)
- sin-3 (Paired amphipathic helix protein sin-3)
- tim-1 (Protein timeless homolog)
- trr-1 (Transcription-associated protein 1)
- unc-71 (Disintegrin and metalloproteinase domain-containing protein unc-71)
- zen-4 (Kinesin-like protein)

Set: ubiquitin-like protein ligase activity (GO:0061659)
